Organism: Homo sapiens
Source: Harmonizome dataset CCLE Cell Line Gene CNV Profiles
Set type: cell line
Association: gene-cell line associations by copy number variation of gene across cell lines
Measurement: copy number variation by microarray

High copy number (86):
ANKRD55, OR4F17, LINC01002, GULP1, CADM2, SLC25A43, NRCAM, RBM41, NUP62CL, DNAAF6, FZR1, DOHH, TBXA2R, CACTIN-AS1, GIPC3, CACTIN, HMG20B, MFSD12, TEKTIP1, PIP5K1C, TJP3, ZFR2, APBA3, RAX2, MRPL54,
MATK, SMIM24, GNA15, S1PR4, GNA11, MIR637, DAPK3, SNORD37, EEF2, NMRK2, TLE6, ATCAY, TLE5, SLC39A3, DIRAS1, ZNF555, ZNF554, ZNF556, SGTA, THOP1, TLE2, ZNF77, ZNF57, TINCR, SAFB2,
NCLN, SH2D3A, TRIP10, GPR108, ZBTB7A, PIAS4, NFIC, SAFB, TNFSF9, TUBB4A, CD70, C3, GTF2F1, TNFSF14, ACER1, CLPP, PSPN, ALKBH7, SLC25A41, KHSRP, MIR3940, CELF5, NRTN, MICOS13, HSD11B1L,
RPL36, SLC25A23, MAP2K2, LOC100128568, DUS3L, PRR22, NDUFA11, VMAC, CAPS, RANBP3, LONP1

Low copy number (316):
AFM, CCDC127, SDHA, RGS22, PACRG, SHISA6, CTNNAL1, HS3ST5, SRGAP2B, MBTPS1, FBLN5, OPALIN, GCNT1, OPHN1, LOC100505549, SMOC2, FSD1L, MARCKS, MROCKI, HDAC2, PLCG2, RNF180, CR1, DAPK1, STS,
KCNJ8, MIR4767, ATP8B1, ABCC9, CC2D2B, TMC1, LINC01270, NDUFB1, CPSF2, ATXN3, GOLGA5, COX8C, LYSET, MOAP1, GON7, UBR7, CHGA, ITPK1-AS1, CAHM, TRIP11, TLL2, LINC02880, BTBD7, IFI27L2, ENTPD1-AS1,
SNORD113-2, MEG8, SNORD113-1, DLK1, MIR136, MIR337, MIR493, SNORD114-4, SNORD114-6, SNORD114-2, SNORD114-1, MIR2392, MIR665, MIR431, SNORD113-5, SNORD113-6, SNORD113-7, MIR433, SNORD113-4, SNORD113-9, MIR127, RTL1, MIR432, SNORD114-5, SNORD114-3,
DKFZp451B082, SEL1L, SLC25A47, PPP4R4, SERPINA10, EML1, LGMN, GSKIP, ATG2B, SLC25A29, MIR345, IFI27, IFI27L1, PAPOLA, AK7, FAM181A-AS1, FAM181A, CCDC197, HHIPL1, PACRG-AS1, SERPINA12, SERPINA4, SERPINA5, SERPINA13P, SERPINA9,
SERPINA11, BEGAIN, SYNE3, TCL6, TCL1B, TCL1A, GLRX5, SNHG10, SCARNA13, MIR299, SNORD114-31, SNORD114-28, MIR380, MIR379, SNORD114-30, SNORD114-29, MIR411, SNORD114-27, SNORD114-10, SNORD114-11, SNORD114-17, SNORD114-12, SNORD114-15, SNORD114-16, SNORD114-18,
SNORD114-19, SNORD114-13, SNORD114-7, SNORD114-14, SNORD114-8, SNORD114-9, MIR770, MEG3, OTUB2, DDX24, SERPINA1, WARS1, DEGS2, EVL, MIR3173, DICER1, YY1, LINC00602, SLC24A4, MIR1185-2, MIR539, MIR889, MIR1185-1, MIR376A2, MIR654,
MIR543, MIR376A1, MIR495, MIR1193, MIR487B, MIR494, MIR376C, MIR381, MIR300, MIR376B, MIR1197, MIR329-2, MIR758, MIR329-1, MIR323A, SERPINA6, SERPINA3, LINC00523, SNORD114-20, SNORD114-22, SNORD114-24, SNORD114-25, SNORD114-26, SNORD114-21, SNORD114-23,
DIO2, TBXT, LINC01550, SFT2D1, PRR18, MPC1, LOC100289495, MIR1913, SETD3, MIR487A, MIR655, MIR656, MIR410, MIR369, MIR134, MIR154, MIR382, MIR323B, MIR377, MIR668, MIR412, MIR496, MIR485, MIR409, MIR541,
PRIMA1, GSC, WDR25, DACT2, MIR3939, CYP46A1, RPS6KA2-IT1, SNX31, PTPN21, GPR31, MEG9, DICER1-AS1, UNC79, STON2, SNORA79, SPATA7, C14orf132, C6orf118, LINC00473, ZC3H14, RNASET2, CEP43, VRK1, LINC01148, TCP10L3,
FLRT2, LINC02914, GTF2A1, TTC8, PCDHA10, TDP1, AFDN-DT, NMBR, HGC6.3, HISLA, CCDC85C, AFDN, CCNK, SPATA31C1, ITPK1, TCP10L2, TSHR, CALM1, PCDHA9, PSMC1, GPR65, HMGN3-AS1, HMGN3, SENP6, PCDHA5,
PCDHA7, PCDHA4, PCDHA6, PCDHA3, PCDHA2, PCDHA1, PCDHA8, IRAK1BP1, ADAT2, PEX3, VTA1, FUCA2, HYMAI, SF3B5, BDKRB2, GPR68, GLCCI1, LINC01277, NRDE2, KIF25, LOC100129345, LCA5, TUNAR, TENM2, ELOVL4,
LOC285740, ADGRG6, LTV1, BDKRB1, FOXN3-AS2, TC2N, CATSPERB, PHIP, PDE10A, CCR6, EML5, LINC00642, TTLL2, ASB2, FRMD1, CLMN, TPBG, IBTK, SNORA11B, DGLUCY, LOC153910, STX11, ZC2HC1B, TENT5A, PPP4R3A,
HTR1B, RIPPLY2, CYB5R4, QKI, MYO6, IMPG1, DIO2-AS1, TTK, PLAGL1, PRSS35, RAB32, KCNK13, KATNBL1P6, MRAP2, TBX18, FOXN3-AS1

Gene list: L363
Multiple myeloma cell line expressing syndecan-1. (BRENDA Tissue and Enzyme Source Ontology, BTO_0003308)
